Structure: tooth basement membrane
Species: Mus musculus
Database: Alliance of Genome Resources curated wild-type expression
Identifier: EMAPA:36440
Parent terms: part of tooth
Aspect: anatomical structure

Genes expressed here (5):
- Hspa5 (heat shock protein family A (Hsp70) member 5): (TS24, immunohistochemistry) PMID:22527697
- Npnt (nephronectin): (TS27, immunohistochemistry) PMID:28345658; (TS21, immunohistochemistry) PMID:28345658; 1 more
- Tnc (tenascin C): (TS25, immunohistochemistry) PMID:2451586; (TS21, immunohistochemistry) PMID:2451586; 1 more
- Vwa2 (von Willebrand factor A domain containing 2): (TS22, immunohistochemistry) PMID:24232570
- Fgf4 (fibroblast growth factor 4): (TS21, immunohistochemistry) PMID:28806497
